Organism: Bos taurus
Source: Gene Ontology annotations
Aspect: biological process
Evidence codes: IEA electronic annotation; ISS sequence or structural similarity

Genes annotated directly (2):
- FCGR3A (Fc fragment of IgG, low affinity IIIa, receptor (CD16a)): involved in, IEA
- MPEG1 (macrophage expressed 1): involved in, ISS

Further genes annotated to more specific terms (2):
- BOLA-DRA (major histocompatibility complex, class II, DR alpha)
- CLEC4A (C-type lectin domain family 4 member A)

GO term: dendritic cell antigen processing and presentation
The process in which a dendritic cell expresses antigen (peptide or lipid) on its cell surface in association with an MHC protein complex.
Identifier: GO:0002468
Parent terms: is a antigen processing and presentation
Child terms with annotated genes: myeloid dendritic cell antigen processing and presentation (1); plasmacytoid dendritic cell antigen processing and presentation (1)
